regulation of microtubule-based process
Mus musculus, miEAA, miRPathDB GO Biological process mature

microRNAs (10):
mmu-miR-466o-5p, mmu-miR-142a-5p, mmu-miR-206-3p, mmu-miR-1932, mmu-miR-1a-3p, mmu-miR-222-3p, mmu-miR-466c-5p, mmu-miR-450a-5p, mmu-miR-1306-5p, mmu-miR-466b-5p
